# developmental timing variant

Organism: Caenorhabditis elegans
Source: WormBase phenotype annotations
Further genes annotated only to more specific terms: 2156

The timing of specific developmental events in some tissues is altered relative to the timing of events in other tissues.

Genes whose perturbation gives this phenotype (39):
- 21ur-14273 (ncRNA): (allele) WBPaper00051068
- alg-1 (Protein argonaute-1): (RNAi) WBPaper00004772
- apl-1 (Amyloid-beta-like protein): (RNAi) WBPaper00036739
- daf-12 (Nuclear hormone receptor HR3;Nuclear hormone receptor family member daf-12): (allele) WBPaper00027611; (RNAi) WBPaper00036739
- daf-16 (Forkhead box protein O): (allele) WBPaper00051068
- daf-2 (Insulin-like receptor subunit beta;Protein kinase domain-containing protein;receptor protein-tyrosine kinase): (allele) WBPaper00051068
- daf-22 (Non-specific lipid-transfer protein-like 2): (allele) WBPaper00051068
- dcap-1 (mRNA-decapping enzyme 1): (allele) WBPaper00050864
- dcr-1 (Death-promoting deoxyribonuclease): (RNAi) WBPaper00004772
- dhs-28 (Ketoreductase domain-containing protein): (allele) WBPaper00051068
- din-1 (Daf-12-interacting protein 1): (RNAi) WBPaper00035307
- elt-1 (GATA-type domain-containing protein;Transcription factor elt-1): (allele) WBPaper00046619
- emb-17: (allele) WB:WBVar00145360
- F47F6.11 (ncRNA): (allele) WBPaper00036739
- F56A12.8 (ncRNA): (allele) WBPaper00031335
- F59G1.10 (ncRNA): (allele) WBPaper00031335
- F59G1.12 (ncRNA): (allele) WBPaper00031335
- F59G1.13 (ncRNA): (allele) WBPaper00031335
- F59G1.4 (LisH domain-containing protein;VQ domain-containing protein): (allele) WBPaper00031335
- hbl-1 (C2H2-type domain-containing protein;Hunchback-like protein): (allele) WBPaper00036739; (RNAi) WBPaper00026780; (RNAi) WBPaper00035307
- let-7 (ncRNA): (allele) WBPaper00003929; (allele) WBPaper00031335; (allele) WBPaper00056201
- lin-28 (Protein lin-28): (RNAi) WBPaper00028857
- lin-29 (C2H2-type domain-containing protein;Zinc finger transcription factor lin-29): (allele) WBPaper00036739; (RNAi) WBPaper00036739
- lin-4 (ncRNA): (allele) WBPaper00031335
- lin-41 (Protein lin-41): (allele) WBPaper00036739; (RNAi) WBPaper00026780
- lin-42 (PAS domain-containing protein;Period protein homolog lin-42): (allele) WBPaper00036739
- mir-241 (ncRNA): (allele) WBPaper00031335
- mir-48 (ncRNA): (allele) WBPaper00031335
- nhr-23 (Nuclear hormone receptor family member nhr-23): (RNAi) WBPaper00036739
- nhr-25 (Nuclear hormone receptor family member nhr-25): (allele) WBPaper00036739; (RNAi) WBPaper00036739; (RNAi) WBPaper00046953
- nhr-8 (Nuclear hormone receptor family member nhr-8): (allele) WBPaper00051068
- osm-6 (Intraflagellar transport protein 52 C-terminal domain-containing protein): (allele) WBPaper00051068
- pry-1 (Axin-like protein pry-1): (allele) WB:WBVar00089203
- R13H8.3 (ncRNA): (allele) WBPaper00051068
- R13H8.5 (ncRNA): (allele) WBPaper00051068
- R13H8.6: (allele) WBPaper00051068
- rack-1 (Small ribosomal subunit protein RACK1): (RNAi) WBPaper00038356
- rege-1 (Endoribonuclease rege-1): (allele) WB:WBVar02147367
- tax-4 (Cyclic nucleotide-gated channel): (allele) WBPaper00051068

Identifier: WBPhenotype:0000033
Synonyms: heterochronic defect
Parent terms: is a organism development variant
Child terms with annotated genes: general pace of development variant (1980); retarded heterochronic variations (2147); precocious heterochronic variations (56)
